Compound: SCH-202676 hydrobromide
Species: Homo sapiens
Database: DSigDB
Evidence: PubChem bioassay activity

Targets (18):
- HDAC3 (histone deacetylase 3)
- GMNN (geminin DNA replication inhibitor): Potency 11.2202 uM
- APOBEC3G (apolipoprotein B mRNA editing enzyme catalytic subunit 3G): IC50_Mean 15.9 uM
- RGS12 (regulator of G protein signaling 12)
- ALDH1A1 (aldehyde dehydrogenase 1 family member A1): Potency 1.4125 uM
- VDR (vitamin D receptor): Potency 22.3872 uM
- GNAI1 (G protein subunit alpha i1)
- MPHOSPH8 (M-phase phosphoprotein 8): Potency 4.4668 uM
- BAZ2B (bromodomain adjacent to zinc finger domain 2B): Potency 8.9125 uM
- EHMT2 (euchromatic histone lysine methyltransferase 2): Potency 0.3548 uM; Potency 1.122 uM
- MRGPRX1 (MAS related GPR family member X1)
- MAPT (microtubule associated protein tau): Potency 22.3872 uM
- PLK1 (polo like kinase 1): Potency 2.9935 uM
- TDP1 (tyrosyl-DNA phosphodiesterase 1): Potency 4.6109 uM; Potency 6.5131 uM
- KCNH2 (potassium voltage-gated channel subfamily H member 2): Potency 11.2202 uM
- G6PD (glucose-6-phosphate dehydrogenase): IC50_Mean 10.1 uM
- CTDSP1 (CTD small phosphatase 1)
- KAT2A (lysine acetyltransferase 2A): Potency 2.5725 uM; Potency 11.2202 uM
